Organism: Homo sapiens
Source: Rat Genome Database disease ontology annotations
Evidence codes: EXP inferred from experiment; IAGP association of genotype and phenotype; IDA direct assay; IEP expression pattern; ISS sequence or structural similarity

Genes annotated directly (32):
- AOPEP (aminopeptidase O (putative)): IAGP from ClinVar PMID:17924555; IAGP from ClinVar PMID:25741868; IAGP from ClinVar PMID:28492532
- BRCA2 (BRCA2 DNA repair associated): IAGP from ClinVar PMID:11030417; IAGP from ClinVar PMID:11185744; IAGP from ClinVar PMID:17576681 | susceptibility, IAGP PMID:12065746
- BRIP1 (BRCA1 interacting DNA helicase 1): EXP from CTD PMID:20639400; IAGP from ClinVar PMID:25741868
- FANCA (FA complementation group A): EXP from CTD PMID:22482891; IAGP from ClinVar; IAGP from ClinVar PMID:08896563; 57 more | disease progression, IAGP PMID:11110674
- FANCB (FA complementation group B): IAGP from ClinVar; IAGP from ClinVar PMID:15502827; IAGP from ClinVar PMID:17576681; 3 more
- FANCC (FA complementation group C): EXP from CTD PMID:22482891; IAGP from ClinVar; IAGP from ClinVar PMID:08103176; 15 more | onset, IAGP PMID:11110674
- FANCD2 (FA complementation group D2): EXP from CTD PMID:14667412; IAGP from ClinVar; IAGP from ClinVar PMID:11239453; 11 more
- FANCD2OS (FANCD2 opposite strand): IAGP from ClinVar PMID:28492532
- FANCE (FA complementation group E): IAGP from ClinVar; IAGP from ClinVar PMID:11001585; IAGP from ClinVar PMID:25741868; 1 more
- FANCF (FA complementation group F): IAGP from ClinVar; IAGP from ClinVar PMID:10615118; IAGP from ClinVar PMID:11063725; 5 more
- FANCG (FA complementation group G): EXP from CTD PMID:10807541; IAGP from ClinVar; IAGP from ClinVar PMID:09806548; 10 more
- FANCI (FA complementation group I): IAGP from ClinVar; IAGP from ClinVar PMID:16199547; IAGP from ClinVar PMID:17452773; 8 more
- FANCL (FA complementation group L): EXP from CTD PMID:12973351; IAGP from ClinVar; IAGP from ClinVar PMID:12973351; 8 more
- FANCM (FA complementation group M): EXP from CTD PMID:16116422; IAGP from ClinVar PMID:16199547; IAGP from ClinVar PMID:17289582; 11 more
- FLT3LG (fms related receptor tyrosine kinase 3 ligand): IEP PMID:7492765
- GSTM1 (glutathione S-transferase mu 1): disease progression, IAGP PMID:16173971
- GSTT1 (glutathione S-transferase theta 1): treatment, IAGP PMID:16173971
- IFNG (interferon gamma): IEP PMID:24021704
- IL10 (interleukin 10): IEP PMID:24021704
- LOC107303338: IAGP from ClinVar PMID:25741868; IAGP from ClinVar PMID:28492532
- LOC112486223: IAGP from ClinVar PMID:28492532
- MX1 (MX dynamin like GTPase 1): EXP from CTD PMID:9389754
- POLG (DNA polymerase gamma, catalytic subunit): IAGP from ClinVar; IAGP from ClinVar PMID:25741868; IAGP from ClinVar PMID:28492532
- POLGARF (POLG alternative reading frame): IAGP from ClinVar; IAGP from ClinVar PMID:18414213
- PRF1 (perforin 1): IEP PMID:21542827
- RAD51C (RAD51 paralog C): EXP from CTD PMID:20400963; IAGP from ClinVar PMID:20400964
- RFWD3 (ring finger and WD repeat domain 3): IAGP from ClinVar PMID:25741868
- SLX4 (SLX4 structure-specific endonuclease subunit): EXP from CTD PMID:21240275; IAGP from ClinVar; IAGP from ClinVar PMID:16199547; 18 more
- SPATA2L (spermatogenesis associated 2 like): IAGP from ClinVar PMID:28492532
- TNF (tumor necrosis factor): EXP from CTD PMID:22628295; IEP PMID:24021704; IEP PMID:8438880
- USP1 (ubiquitin specific peptidase 1): ISS from MouseDO
- ZNF276 (zinc finger protein 276): IAGP from ClinVar PMID:16199547; IAGP from ClinVar PMID:28492532

Further genes annotated to more specific terms (13):
- BRCA1 (BRCA1 DNA repair associated)
- DCLRE1B (DNA cross-link repair 1B)
- ERCC4 (ERCC excision repair 4, endonuclease catalytic subunit)
- FAAP100 (FA core complex associated protein 100)
- HIRA (histone cell cycle regulator)
- MAD2L2 (mitotic arrest deficient 2 like 2)
- PALB2 (partner and localizer of BRCA2)
- PEX5 (peroxisomal biogenesis factor 5)
- RAD51 (RAD51 recombinase)
- UBE2T (ubiquitin conjugating enzyme E2 T)
- VRK2 (VRK serine/threonine kinase 2)
- XRCC2 (X-ray repair cross complementing 2)
- ZNF469 (zinc finger protein 469)

Disease: Fanconi anemia
A congenital hypoplastic anemia characterized by progressive pancytopenia with bone marrow failure, variable congenital malformations and predisposition to develop hematological or solid tumors. It is a result of a genetic defect in a cluster of proteins responsible for DNA repair.
Identifier: DOID:13636
Synonyms: Fanconi's anaemia; Fanconi's anemia; Fanconi anaemia; Fanconi anemias; Fanconi hypoplastic anemia; Fanconi pancytopenia
Parent terms: is a congenital hypoplastic anemia; is a DNA Repair-Deficiency Disorders
Child terms with annotated genes: Fanconi anemia complementation group W (1); Fanconi anemia complementation group S (1); Fanconi anemia complementation group V (1); Fanconi anemia complementation group T (2); Fanconi anemia complementation group L (1); Fanconi anemia complementation group D2 (2); Fanconi anemia complementation group E (1); Fanconi anemia complementation group U (1); Fanconi anemia complementation group G (1); Fanconi anemia complementation group C (3); Fanconi anemia complementation group F (1); Fanconi anemia complementation group D1 (1); Fanconi anemia complementation group R (1); Fanconi anemia complementation group I (1); Fanconi anemia complementation group P (1); Fanconi anemia complementation group Q (1); Fanconi anemia complementation group N (1); Fanconi anemia complementation group A (12); Fanconi anemia complementation group O (1); Fanconi anemia complementation group J (1); Fanconi anemia complementation group B (1); Fanconi anemia complementation group X (1)
